kif4a
Homo sapiens, Harmonizome dataset GeneRIF Biological Term Annotations

kinesin family member 4A. This gene encodes a member of the kinesin 4 subfamily of kinesin related proteins. The encoded protein is an ATP dependent microtubule-based motor protein that is involved in the intracellular transport of membranous organelles. This protein also associates with condensed chromosome arms and may be involved in maintaining chromosome integrity during mitosis. This protein may also be involved in the organization of the central spindle prior to cytokinesis. A pseudogene of this gene is found on chromosome X.[provided by RefSeq, Mar 2010] (NCBI Entrez Gene Database, 24137)

Set type: biological term
Association: gene-biological term associations from literature-supported statements describing functions of genes
Measurement: association by literature curation

Genes (8):
AURKB, DNMT3B, KIF11, KIF2C, KIF4A, KIF5C, PPP2R5C, PPP2R5E
